# CCR4-NOT core complex

Organism: Canis lupus familiaris
Source: Gene Ontology annotations
Aspect: cellular component
Evidence codes: IBA biological aspect of ancestor; IEA electronic annotation

The core of the CCR4-NOT complex. In Saccharomyces the CCR4-NOT core complex comprises Ccr4p, Caf1p, Caf40p, Caf130p, Not1p, Not2p, Not3p, Not4p, and Not5p.

Genes annotated directly (5):
- CNOT7 (CCR4-NOT transcription complex subunit 7): part of, IBA
- CNOT1 (CCR4-NOT transcription complex subunit 1): part of, IEA; IBA
- CNOT9 (CCR4-NOT transcription complex subunit 9): part of, IBA
- CNOT2 (CCR4-NOT transcription complex subunit 2): part of, IEA
- CNOT3 (CCR4-NOT transcription complex subunit 3): part of, IEA; IBA

Identifier: GO:0030015
Parent terms: is a intracellular protein-containing complex; part of CCR4-NOT complex
